Organism: Homo sapiens
Source: Human Phenotype Ontology gene annotations

Genes with this phenotype in their diseases (1):
- RBP4 (retinol binding protein 4): progressive retinal dystrophy due to retinol transport defect (OMIM:615147, 2/2)

Phenotype: Comedonal acne
A type of acne in which open and closed comedones comprise the majority of the lesions, with substantially fewer papules and pustules.
Identifier: HP:0040137
Parent terms: is a Acne
